# positive regulation of exosomal secretion

Organism: Homo sapiens
Source: Harmonizome dataset GO Biological Process Annotations 2025
Set type: biological process
Association: gene-biological process associations from curated gene annotations
Measurement: association by literature curation

Any process that activates or increases the frequency, rate or extent of exosomal secretion. (Gene Ontology, GO_1903543)

Genes (15):
VPS4A, SDC1, RAB7A, ATP13A2, HGS, SMPD3, SDC4, IFNG, VPS4B, SDCBP, TSG101, SNF8, CHMP2A, STAM, PDCD6IP

Link: http://amigo.geneontology.org/amigo/term/GO:1903543
